Organism: Homo sapiens
Source: Rat Genome Database disease ontology annotations
Evidence codes: EXP inferred from experiment; IAGP association of genotype and phenotype; ISS sequence or structural similarity

Genes annotated directly (7):
- ARSA (arylsulfatase A): EXP from CTD; IAGP from ClinVar; IAGP from OMIM; 66 more
- G6PD (glucose-6-phosphate dehydrogenase): IAGP from ClinVar PMID:10502785
- GFAP (glial fibrillary acidic protein): IAGP from ClinVar PMID:25741868
- MAL (mal, T cell differentiation protein (MAL blood group)): IAGP PMID:15193296
- PSAP (prosaposin): IAGP from ClinVar; IAGP from ClinVar PMID:10196694; IAGP from ClinVar PMID:11309366; 7 more
- PYCR2 (pyrroline-5-carboxylate reductase 2): IAGP from ClinVar PMID:25741868
- YARS1 (tyrosyl-tRNA synthetase 1): IAGP from ClinVar PMID:25741868

Further genes annotated to more specific terms (1):
CDH23

Disease: metachromatic leukodystrophy
A sphingolipidosis characterized by the accumulation of sulfatides in cells, especially the myelin producing cells of the nervous system.
Identifier: DOID:10581
Synonyms: ARSA deficiency; arylsulfatase A deficiency; Arylsulfatase A Deficiency Disease; Cerebral sclerosis, Diffuse, Metachromatic Form; cerebroside sulfatase deficiency; Cerebroside Sulphatase Deficiency Disease
Parent terms: is a sphingolipidosis; is a Sulfatidosis; is a Hereditary Central Nervous System Demyelinating Diseases
Child terms with annotated genes: combined saposin deficiency (2); Metachromatic Leukodystrophy due to Saposin B Deficiency (1)
